# regulation of kidney size

Organism: Rattus norvegicus
Source: Gene Ontology annotations
Aspect: biological process
Evidence codes: IEA electronic annotation; ISO sequence orthology

Any process that modulates the size of a kidney.

Genes annotated directly (2):
- Lrrk2 (leucine-rich repeat kinase 2): involved in, IEA; ISO
- Asxl1 (ASXL transcriptional regulator 1): involved in, ISO

Further genes annotated to more specific terms (3):
Pax2, Agtr2, Hnf1b

Identifier: GO:0035564
Parent terms: is a regulation of anatomical structure size; part of kidney morphogenesis
Child terms with annotated genes: regulation of pronephros size (1); regulation of metanephros size (2)
